Disease: PARKINSON DISEASE, LATE-ONSET
Species: Homo sapiens
Database: DisGeNET, all sources
UMLS: C3160718
Class: Disease or Syndrome

Score 0.3 or more (12):
GBA1, MAPT, ATXN2, TBP, GLUD2, PRKN, DNAJC13, NR4A2, TMEM230, ADH1C, ATXN8OS, SNCAIP

Score 0.1 to 0.3 (5):
- LRRK2 (leucine rich repeat kinase 2)
- ATXN3 (ataxin 3)
- LRP2 (LDL receptor related protein 2)
- SNCA (synuclein alpha)
- MCF2L (MCF.2 cell line derived transforming sequence like)

Score below 0.1, mostly text-mined (230):
CRP, ALB, EEF1A2, VPS35, PINK1, CSF2, LAMC2, SLC6A3, TPO, APOE, BDNF, COMT, CYP2D6, IL6, TGFB1, GCG, MAOB, PTH, SLC6A4, VEGFA, ADIPOQ, GIGYF2, APOB, CAT, CCN2,
DRD2, DRD3, GBA1LP, GSTM1, HFE, HTR2A, IL1B, LEP, MSMB, PAFAH1B1, PSPN, PSPH, REG1A, REN, SMPD1, STXBP3, VCAM1, YWHAE, PLA2G6, KL, RIDA, TOMM40, ATP13A2, TARDBP, SF3B1,
HTRA2, SOST, TET2, HAMP, NLRP3, BPIFA2, PARK10, ASXL1, ADA, AGER, AHSG, AKT1, ALDH2, ANGPT2, APOA1, APOD, AR, ARSA, AVP, BCHE, CEACAM1, BRAF, C1QC, CA12, CD34,
CD68, CDKN2B, CHM, COL1A1, CLDN7, DPYD, DRD1, DRD5, EIF4G1, ELAVL4, ELK3, EPHB1, ERBB2, EZH2, F3, FGF2, FH, FMR1, FN1, FRA6E, GALC, GAPDH, GCH1, GDNF, GLA,
GLP1R, GRIN2B, HMOX1, FOXA1, HSPA1A, HSPA1B, HSPA2, IFNA1, IFNA13, IL2RA, IL10, KRT7, LPA, LY6E, CD46, NR3C2, MMP1, MMP3, MMP9, MTHFR, NEFL, NGFR, NOS3, SLC11A2, OGG1,
P2RY6, PAEP, PARK3, PECAM1, PENK, ABCB1, PON1, PPARG, MAPK3, PTGDS, PTGS2, RAD23A, PRPH2, ROM1, S100B, CCL2, SFSWAP, SGCA, ST3GAL2, SKP1, SLC6A2, SLC18A2, SMN1, SMN2, SPARC,
SPTBN1, SYP, TAL1, PRDX2, TGFBR1, TH, TLR4, TNF, TNFRSF1A, UCP2, VDR, WNT1, WNT2, FGF23, B3GALT4, CLDN1, PPIG, CARTPT, HERPUD1, TRAP1, WASF2, NFAT5, PPARGC1A, PARK7, SARM1,
ACSBG1, WWC1, USP24, PART1, TMEM98, SLC17A5, GREM1, LAT, PDCD4, REM1, CD274, ITSN2, TRAT1, NTM, CHCHD2, PLEKHO1, TNFRSF12A, PRRX2, SCLY, VPS29, USP40, RHOT1, CYP20A1, ANO3, MARCHF7,
RAPH1, LRRK1, EHMT1, COL18A1, SETD7, C19orf12, CNDP1, LINGO1, MIDN, TPH2, TMEM132E, SLCO6A1, CDAN1, GLIS1, C9orf72, STH, SLC41A1, CLEC4D, GSTK1, MIR107, MIR137, MIR184, MIR21, MIR221, MIR302C,
CCR2, ZGLP1, PARK16, BED, LOC107987479
